Structure: B.ppppp
Species: Caenorhabditis elegans
Database: Alliance of Genome Resources curated wild-type expression
Description: post-embryonic cell of pedigree B.ppppp
Identifier: WBbt:0007078
Parent terms: is a post-embryonic cell

Genes expressed here (1):
- lin-29 (C2H2-type domain-containing protein;Zinc finger transcription factor lin-29): (Nematoda Life Stage, immunohistochemistry) PMID:9986728
